Organism: Homo sapiens
Source: Harmonizome dataset CTD Gene-Chemical Interactions
Set type: chemical
Association: gene-chemical associations by manual literature curation
Measurement: association by literature curation

Genes (39):
MAPK1 FSHB CLU SRC SHBG ESR2 INHA CASP9 HSP90B1 BAX AKAP11 ESR1 MAPK3 LHB NDRG2 CASP3 BCL2L2 PRKCG PGR H3-4 RPSA MTA1 CRAT FABP9 THRB
HDAC2 LDHC MYLK EGF BAK1 HDAC3 HDAC1 PRKCZ AR HSPA8 RBL1 PRKD1 ELK1 H4C16

Gene list: methoxyacetic acid
Link: http://ctdbase.org/detail.go?type=chem&acc=C013598
